Organism: Caenorhabditis elegans
Source: Alliance of Genome Resources curated wild-type expression

Genes expressed here (70):
- ace-3 (Carboxylic ester hydrolase): (Nematoda Life Stage, in situ reporter) PMID:26705699
- ace-4 (Carboxylic ester hydrolase): (Nematoda Life Stage, in situ reporter) PMID:26705699
- arrd-4 (Arrestin C-terminal-like domain-containing protein): (Nematoda Life Stage, in situ reporter) PMID:33378642
- asic-2 (Degenerin-like protein asic-2): (Nematoda Life Stage, in situ reporter) PMID:29301909
- ccpp-1 (Cytosolic carboxypeptidase 1): (Nematoda Life Stage, in situ reporter) PMID:21982591
- ceh-100 (Homeobox domain-containing protein): (L4 larva Ce, expression assay) PMID:32814896
- ceh-21 (Homeobox protein ceh-21): (L4 larva Ce, in situ reporter) PMID:32814896
- ceh-30 (Homeobox protein ceh-30): (L4 larva Ce, in situ reporter) PMID:32814896
- ceh-38 (Homeobox protein ceh-38;One cut domain family member): (L4 larva Ce, in situ reporter) PMID:32814896
- ceh-39 (Homeobox protein ceh-39): (L4 larva Ce, in situ reporter) PMID:32814896
- ceh-41 (Homeobox domain-containing protein): (L4 larva Ce, in situ reporter) PMID:32814896
- ceh-44 (Homeobox protein cut-like ceh-44): (L4 larva Ce, expression assay) PMID:32814896
- ceh-48 (One cut domain family member): (L4 larva Ce, in situ reporter) PMID:32814896
- ceh-58 (Homeobox domain-containing protein): (L4 larva Ce, expression assay) PMID:32814896
- ceh-74 (Homeobox domain-containing protein): (L4 larva Ce, in situ reporter) PMID:32814896
- ceh-82 (Homeobox domain-containing protein): (L4 larva Ce, in situ reporter) PMID:32814896
- ceh-88 (Homeobox domain-containing protein): (L4 larva Ce, in situ reporter) PMID:32814896
- cfi-1 (AT-rich interactive domain-containing protein cfi-1): (Nematoda Life Stage, immunohistochemistry) PMID:11959845
- cha-1 (Choline O-acetyltransferase): (Nematoda Life Stage, in situ reporter) PMID:24353061
- che-2 (WD_REPEATS_REGION domain-containing protein): (Nematoda Life Stage, in situ reporter) PMID:10518500
- cho-1 (High-affinity choline transporter 1): (Nematoda Life Stage, in situ reporter) PMID:26705699; (Nematoda Life Stage, in situ reporter) PMID:24353061
- cil-7 (CILiary localization): (Nematoda Life Stage, in situ reporter) PMID:26041936
- clhm-1 (Calcium homeostasis modulator protein): (Nematoda Life Stage, in situ reporter) PMID:23884934
- daf-1 (Cell surface receptor daf-1): (Nematoda Life Stage, in situ reporter) PMID:10887089
- daf-19 (RFX-like transcription factor daf-19): (Nematoda Life Stage, in situ reporter) PMID:20923979
- daf-25 (Dauer abnormal formation protein 25): (Nematoda Life Stage, in situ reporter) PMID:21124868
- daf-37 (G-protein coupled receptor daf-37): (Nematoda Life Stage, in situ reporter) PMID:22665789
- daf-38 (G-protein coupled receptor daf-38): (Nematoda Life Stage, in situ reporter) PMID:22665789
- ddn-1 (Protein containing ALS2cr12 (ALS2CR12) signature): (Nematoda Life Stage, in situ reporter) PMID:29301909
- des-2 (Acetylcholine receptor DES-2-like protein;Acetylcholine receptor subunit alpha-type des-2): (Nematoda Life Stage, in situ reporter) PMID:9860996
- dma-1 (LRRCT domain-containing protein): (dauer larva Ce, in situ reporter) PMID:32997655
- dop-3 (Dopamine receptor 3): (Nematoda Life Stage, in situ reporter) PMID:33378642
- dop-6 (G-protein coupled receptors family 1 profile domain-containing protein): (Nematoda Life Stage, in situ reporter) PMID:27984591; (Nematoda Life Stage, in situ reporter) PMID:33378642
- dyf-3 (Clusterin-associated protein 1 homolog): (Nematoda Life Stage, in situ reporter) PMID:15713455
- egl-2 (Potassium voltage-gated channel protein eag): (Nematoda Life Stage, in situ reporter) PMID:10559392
- enpp-1 (Ectonucleotide pyrophosphatase/phosphodiesterase C27A7.1;NUC domain-containing protein): (Nematoda Life Stage, in situ reporter) PMID:35334227
- exc-7 (RRM domain-containing protein): (newly molted young adult hermaphrodite Ce, expression assay) PMID:32550450
- gcy-19 (Guanylate cyclase): (Nematoda Life Stage, in situ reporter) PMID:16547101
- klp-6 (Kinesin-like protein): (Nematoda Life Stage, in situ reporter) PMID:15753033; (Nematoda Life Stage, in situ reporter) PMID:33378642
- kpc-1 (Furin-like protease kpc-1): (Nematoda Life Stage, in situ reporter) PMID:23932402
- lag-2 (Protein lag-2): (Nematoda Life Stage, in situ reporter) PMID:18599512
- lgc-38 (Gamma-aminobutyric acid receptor subunit beta): (Nematoda Life Stage, in situ reporter) PMID:27740909
- lgc-53 (Neur_chan_memb domain-containing protein): (Nematoda Life Stage, in situ reporter) PMID:27984591
- lin-41 (Protein lin-41): (Nematoda Life Stage, expression assay) PMID:35622497
- lys-1 (Lysozyme-like protein 1): (Nematoda Life Stage, in situ reporter) PMID:12176330
- mapk-15 (Mitogen-activated protein kinase 15): (Nematoda Life Stage, in situ reporter) PMID:28745435; (Nematoda Life Stage, in situ reporter) PMID:29301909
- ncr-1 (NPC intracellular cholesterol transporter 1 homolog 1): (Nematoda Life Stage, in situ reporter) PMID:15509773
- nphp-2 (ANK_REP_REGION domain-containing protein): (Nematoda Life Stage, in situ reporter) PMID:22393243
- npr-10 (G-protein coupled receptors family 1 profile domain-containing protein): (Nematoda Life Stage, in situ reporter) PMID:34465863
- npr-5 (G-protein coupled receptors family 1 profile domain-containing protein): (Nematoda Life Stage, in situ reporter) PMID:19356718
- osm-3 (Osmotic avoidance abnormal protein 3): (Nematoda Life Stage, in situ reporter) PMID:7714894
- osm-6 (Intraflagellar transport protein 52 C-terminal domain-containing protein): (Nematoda Life Stage, in situ reporter) PMID:9475731
- osm-9 (Ion transport domain-containing protein): (Nematoda Life Stage, in situ reporter) PMID:9334401
- pnc-1 (nicotinamidase): (Nematoda Life Stage, in situ reporter) PMID:24753121
- rab-28 (Ras-related protein Rab-28): (Nematoda Life Stage, in situ reporter) PMID:32101165
- sox-2 (HMG box domain-containing protein;Transcription factor sox-2): (Nematoda Life Stage, in situ reporter) PMID:26341465; (Nematoda Life Stage, RNA in situ) PMID:26153233
- spg-20 (Inheritance of peroxisomes protein 1): (Nematoda Life Stage, in situ reporter) PMID:29301909
- srab-12 (Serpentine Receptor, class AB (class A-like)): (Nematoda Life Stage, in situ reporter) PMID:15618405
- srg-5 (Serpentine receptor class gamma-5): (Nematoda Life Stage, in situ reporter) PMID:29293491
- srh-71 (Serpentine Receptor, class H): (Nematoda Life Stage, in situ reporter) PMID:29293491
- srr-7 (Gustatory receptor): (Nematoda Life Stage, in situ reporter) PMID:29293491
- tba-6 (Tubulin alpha chain): (Nematoda Life Stage, in situ reporter) PMID:20421600
- tcl-2 (T-cell defective protein 2): (Nematoda Life Stage, in situ reporter) PMID:12679102
- top-1 (DNA topoisomerase 1): (Nematoda Life Stage, in situ reporter) PMID:22452997
- ttll-11 (Tubulin polyglutamylase ttll-11): (Nematoda Life Stage, in situ reporter) PMID:29129530
- unc-17 (Vesicular acetylcholine transporter unc-17): (Nematoda Life Stage, in situ reporter) PMID:26705699; (Nematoda Life Stage, in situ reporter) PMID:33378642; 1 more
- unc-39 (Homeobox protein unc-39): (Nematoda Life Stage, in situ reporter) PMID:33378642
- unc-5 (Netrin receptor unc-5): (Nematoda Life Stage, in situ reporter) PMID:10631179
- unc-86 (Transcription factor unc-86): (Nematoda Life Stage, in situ reporter) PMID:33378642; (Nematoda Life Stage, immunohistochemistry) PMID:2257628; 1 more
- unc-9 (Innexin;Innexin unc-9): (Nematoda Life Stage, in situ reporter) PMID:19621339

Structure: IL2VL
Inner labial neuron
Identifier: WBbt:0004538
Parent terms: is a IL2 neuron; is a head neuron; part of IL sensillum ventral left; part of anterior ganglion (post)
